Somatization
Homo sapiens, Harmonizome dataset DisGeNET Gene-Disease Associations

Link: https://www.disgenet.org/browser/0/1/0/C0149779
Set type: disease
Association: gene-disease associations curated from genetic association studies
Measurement: genetic association by data aggregation from genome-wide association and other genetic association studies

Genes (20):
- PPRC1 (PPARG related coactivator 1)
- GRHL3 (grainyhead like transcription factor 3)
- IFT122 (intraflagellar transport 122)
- KRT7 (keratin 7)
- TGFB1 (transforming growth factor beta 1)
- SCLY (selenocysteine lyase)
- TAL1 (TAL bHLH transcription factor 1, erythroid differentiation factor)
- GLI3 (GLI family zinc finger 3)
- TTN (titin)
- BDNF (brain derived neurotrophic factor)
- LEP (leptin)
- SLC6A4 (solute carrier family 6 member 4)
- OPRM1 (opioid receptor mu 1)
- COMT (catechol-O-methyltransferase)
- HTR2A (5-hydroxytryptamine receptor 2A)
- NPSR1 (neuropeptide S receptor 1)
- GAD1 (glutamate decarboxylase 1)
- TBATA (thymus, brain and testes associated)
- TPH1 (tryptophan hydroxylase 1)
- TNF (tumor necrosis factor)
